# Vascular cells, Hippocampus

Organism: Mus musculus
Source: singleCellBase
Tissue: Hippocampus

Markers, PMID 29724792 (1):
Itm2a

Papers: bigSCale:an analytical framework for big-scale single-cell data
